Organism: Bos taurus
Source: Gene Ontology annotations
Aspect: biological process
Evidence codes: ISS sequence or structural similarity

Genes annotated directly (1):
- DGAT2 (diacylglycerol O-acyltransferase 2): involved in, ISS

GO term: cellular response to oleic acid
Any process that results in a change in state or activity of a cell (in terms of movement, secretion, enzyme production, gene expression, etc.) as a result of an oleic acid stimulus.
Identifier: GO:0071400
Synonyms: cellular response to oleate
Parent terms: is a response to oleic acid; is a cellular response to fatty acid
